Organism: Rattus norvegicus
Source: Gene Ontology annotations
Aspect: molecular function
Evidence codes: ISO sequence orthology; ISS sequence or structural similarity

Genes annotated directly (1):
- Prmt1 (protein arginine methyltransferase 1): enables, ISS; ISO

GO term: GATOR1 complex binding
Binding to a GATOR1 complex.
Identifier: GO:0106080
Parent terms: is a protein-containing complex binding
